hypertrophic cardiomyopathy 15
Mus musculus, Alliance of Genome Resources disease annotations

A familial hypertrophic cardiomyopathy that has material basis in heterozygous mutation in the vinculin gene (VCL) on chromosome 10q22.

Identifier: DOID:0110321
Synonyms: cardiomyopathy familial hypertrophic 15; CMH15
Parent terms: is a familial hypertrophic cardiomyopathy
Evidence codes: IEA electronic annotation

Associated genes (1):
- Vcl (vinculin): implicated via orthology, IEA based on VCL (Hsa)
